Organism: Canis lupus familiaris
Source: Gene Ontology annotations
Aspect: biological process
Evidence codes: IEA electronic annotation

Genes annotated directly (1):
- TERT (telomerase reverse transcriptase): involved in, IEA

GO term: positive regulation of protein localization to nucleolus
Any process that activates or increases the frequency, rate or extent of protein localization to nucleolus.
Identifier: GO:1904751
Synonyms: positive regulation of protein localisation in nucleolus; positive regulation of protein localisation to nucleolus; positive regulation of protein localization in nucleolus; up regulation of protein localisation in nucleolus; up regulation of protein localisation to nucleolus; up regulation of protein localization in nucleolus
Parent terms: is a positive regulation of protein localization to nucleus; is a regulation of protein localization to nucleolus
Regulates: positively regulates protein localization to nucleolus
